Gene list: Bone_Marrow-plasma cell
Species: Homo sapiens
Database: Harmonizome dataset Tabula Sapiens Gene-Cell Associations
Description: plasma cell from bone marrow associated with CL_0000786 (Tabula Sapiens)
Set type: cell type
Association: gene-cell type associations by differential expression of gene across cell types
Measurement: gene expression by RNA-seq

Genes (100):
SPAG4, JSRP1, OVOL3, MEI1, DERL3, TAS1R3, CD38, FKBP11, TXNDC5, MZB1, BSCL2, SRMS, IL5RA, SSR4, PIM2, PRDX4, SLC17A9, MRPS24, ERLEC1, TLR9, TAPBPL, ADGRG5, WDR83OS, ARSA, SLAMF7,
ITM2C, NOMO2, HSH2D, FCRL5, CPNE5, MC4R, TOR3A, TXNDC11, C4B, TSHR, EML6, SDF2L1, CEP128, GLCCI1, WDR64, MAN2B1, ZNF215, POU2AF1, CRELD2, ST6GAL1, IRF4, CREB3L2, RBMXL2, HERPUD1, SYVN1,
SLC1A4, UBE2J1, TM9SF1, FKBP2, SEC11C, HSP90B1, CLPTM1L, NUGGC, NME2, KNTC1, IGFLR1, CDK5RAP3, KCNK12, LAX1, SCO2, KRTCAP2, SEL1L3, TXNDC15, ABCB9, ISG20, QPCTL, SEC24A, CRYBA4, GGT1, MYDGF,
KCNN3, PNOC, SLC38A5, CASP10, GMPPB, BCKDHA, PREB, FICD, SIL1, LIME1, GTSF1, SLX1B, GABARAP, TNFRSF17, PPAN-P2RY11, FUT8, SPCS3, PDIA4, LRRK1, BMP8B, IFNAR2, ASNS, RAB24, ERGIC3, DERL1
